Organism: Bos taurus
Source: Gene Ontology annotations
Aspect: biological process
Evidence codes: IEA electronic annotation

Genes annotated directly (1):
- CD3G (CD3 gamma subunit of T-cell receptor complex): involved in, IEA

Further genes annotated to more specific terms (20):
- ARG2 (arginase 2)
- AURKB (aurora kinase B)
- BBC3 (BCL2 binding component 3)
- BIRC7 (baculoviral IAP repeat containing 7)
- BMP4 (bone morphogenetic protein 4)
- CCL5 (C-C motif chemokine ligand 5)
- CD274 (CD274 molecule)
- CD74 (CD74 molecule)
- FADD (Fas associated via death domain)
- IDO1 (indoleamine 2,3-dioxygenase 1)
- IL10 (interleukin 10)
- IRS2 (insulin receptor substrate 2)
- NOC2L (NOC2 like nucleolar associated transcriptional repressor)
- PIP (prolactin induced protein)
- PRELID1 (PRELI domain containing 1)
- PRKD2 (protein kinase D2)
- PTCRA (pre T cell antigen receptor alpha)
- RIPK3 (receptor interacting serine/threonine kinase 3)
- ST3GAL1 (ST3 beta-galactoside alpha-2,3-sialyltransferase 1)
- ZC3H8 (zinc finger CCCH-type containing 8)

GO term: regulation of lymphocyte apoptotic process
Any process that modulates the occurrence or rate of lymphocyte death by apoptotic process.
Identifier: GO:0070228
Parent terms: is a regulation of leukocyte apoptotic process
Regulates: regulates lymphocyte apoptotic process
Child terms with annotated genes: regulation of B cell apoptotic process (5); negative regulation of lymphocyte apoptotic process (11); positive regulation of lymphocyte apoptotic process (7); regulation of T cell apoptotic process (14); regulation of natural killer cell apoptotic process (1)
